# PMC3102637-1471-2105-12-99-S2.XLSX-11 Sigpathways In AA P 0 001-Unnamed 63 TEAD1

Organism: Homo sapiens
Source: Enrichr library Rummagene transcription factors
Set type: gene sets mined from supplementary tables of open-access papers
Resource: https://rummagene.com/

Genes (11):
- BRAF (B-Raf proto-oncogene, serine/threonine kinase)
- HTR6 (5-hydroxytryptamine receptor 6)
- CACNA1S (calcium voltage-gated channel subunit alpha1 S)
- RHOA (ras homolog family member A)
- BIRC8 (baculoviral IAP repeat containing 8)
- PLA2G3 (phospholipase A2 group III)
- AGTR2 (angiotensin II receptor type 2)
- SST (somatostatin)
- PLCB2 (phospholipase C beta 2)
- RAF1 (Raf-1 proto-oncogene, serine/threonine kinase)
- XIAP (X-linked inhibitor of apoptosis)

Study: PMC3102637
